Organism: Homo sapiens
Source: Enrichr library PFOCR Pathways 2023
Set type: genes read from a pathway figure of a published paper
Resource: https://pfocr.wikipathways.org/

Genes (20):
- TGFA (transforming growth factor alpha)
- IFNG (interferon gamma)
- IL2 (interleukin 2)
- CS (citrate synthase)
- OSM (oncostatin M)
- IL12RB2 (interleukin 12 receptor subunit beta 2)
- STAT2 (signal transducer and activator of transcription 2)
- AGTR2 (angiotensin II receptor type 2)
- NMI (N-myc and STAT interactor)
- CCR5 (C-C motif chemokine receptor 5)
- STAT3 (signal transducer and activator of transcription 3)
- SRF (serum response factor)
- ERBB2 (erb-b2 receptor tyrosine kinase 2)
- CSF1 (colony stimulating factor 1)
- STAT6 (signal transducer and activator of transcription 6)
- EGF (epidermal growth factor)
- RXRA (retinoid X receptor alpha)
- FANCE (FA complementation group E)
- EGFR (epidermal growth factor receptor)
- STAT1 (signal transducer and activator of transcription 1)

Gene set: PMC4979452 F5
Study: PMC4979452
